# GOMF_PROTEIN_DEMETHYLASE_ACTIVITY

Organism: Homo sapiens
Source: MSigDB 2026.2.Hs, GO molecular function

protein demethylase activity

Members (33):
- RSBN1 (round spermatid basic protein 1)
- KDM4A (lysine demethylase 4A)
- PHF2 (PHD finger protein 2)
- KDM4E (lysine demethylase 4E)
- KDM4D (lysine demethylase 4D)
- KDM5D (lysine demethylase 5D)
- KDM4F (lysine demethylase 4F (putative))
- PHF8 (PHD finger protein 8)
- KDM1A (lysine demethylase 1A)
- KDM4B (lysine demethylase 4B)
- RAD23B (RAD23 nucleotide excision repair protein B)
- RAD23A (RAD23 nucleotide excision repair protein A)
- KDM6A (lysine demethylase 6A)
- KDM5B (lysine demethylase 5B)
- ALKBH4 (alkB homolog 4, lysine demethylase)
- KDM5A (lysine demethylase 5A)
- KDM5C (lysine demethylase 5C)
- RIOX2 (ribosomal oxygenase 2)
- JMJD6 (jumonji domain containing 6, arginine demethylase and lysine hydroxylase)
- KDM2A (lysine demethylase 2A)
- RIOX1 (ribosomal oxygenase 1)
- KDM4C (lysine demethylase 4C)
- KDM3B (lysine demethylase 3B)
- KDM1B (lysine demethylase 1B)
- KDM3A (lysine demethylase 3A)
- KDM6B (lysine demethylase 6B)
- KDM7A (lysine demethylase 7A)
- HR (HR lysine demethylase and nuclear receptor corepressor)
- UTY (ubiquitously transcribed tetratricopeptide repeat containing, Y-linked)
- KDM2B (lysine demethylase 2B)
- RSBN1L (round spermatid basic protein 1 like)
- KDM8 (lysine demethylase 8 (putative))
- JMJD1C (jumonji domain containing 1C)

Exact source: GO:0140457
